GO term: circulatory system development
Species: Gallus gallus
Database: Gene Ontology annotations
Description: The process whose specific outcome is the progression of the circulatory system over time, from its formation to the mature structure. The circulatory system is the organ system that passes nutrients (such as amino acids and electrolytes), gases, hormones, blood cells, etc. to and from cells in the body to help fight diseases and help stabilize body temperature and pH to maintain homeostasis.
Identifier: GO:0072359
Parent terms: is a system development; is a animal gross anatomical part developmental process
Child terms with annotated genes: vasculature development (191); heart development (215)
Aspect: biological process
Further genes annotated only to more specific terms: 351
Evidence codes: IBA biological aspect of ancestor; IEA electronic annotation; ISS sequence or structural similarity

Genes annotated directly (4):
- A0A8V0ZCX9: involved in, IBA; IEA
- HEY1 (hes related family bHLH transcription factor with YRPW motif 1): involved in, IBA
- SLC2A12 (solute carrier family 2 member 12): involved in, IBA
- UBIAD1 (UbiA prenyltransferase domain containing 1): involved in, ISS

Genes annotated directly: involved in, IEA (6):
- SLIT2 (slit guidance ligand 2)
- HSPG2 (heparan sulfate proteoglycan 2)
- TGFBR2 (transforming growth factor beta receptor 2)
- WT1 (Wilms tumor 1)
- NXN (nucleoredoxin)
- CRB2 (crumbs 2, cell polarity complex component)
